Disease: Tuberculosis, Gastrointestinal
Species: Homo sapiens
Database: DisGeNET, all sources
UMLS: C0041312
Class: Disease or Syndrome

Score below 0.1, mostly text-mined (6):
BCL2, CASP3, CSE1L, CTNND1, BCAR1, TMX2-CTNND1
